Disease: alcoholic liver cirrhosis
Species: Mus musculus
Database: Rat Genome Database disease ontology annotations
Description: FIBROSIS of the hepatic parenchyma due to chronic excess ALCOHOL DRINKING.
Identifier: DOID:14018
Synonyms: Alcoholic Cirrhosis; alcoholic cirrhosis of liver; alcoholic hepatic cirrhosis; Laennec's cirrhosis; Laennec's cirrhosis, alcoholic; portal cirrhosis
Parent terms: is a alcohol-associated liver disease; is a liver cirrhosis
Evidence codes: IDA direct assay; ISO sequence orthology

Genes annotated directly (50):
- Actg2 (actin, gamma 2, smooth muscle, enteric): treatment, ISO PMID:28320086
- Aldh2 (aldehyde dehydrogenase 2, mitochondrial): susceptibility, ISO PMID:11051375; ISO PMID:23550892; ISO PMID:29779728
- Bcl2 (B cell leukemia/lymphoma 2): ISO from CTD PMID:23274713
- C3 (complement component 3): ISO PMID:9176087
- Cat (catalase): ISO from CTD PMID:23274713
- Cnp (2',3'-cyclic nucleotide 3' phosphodiesterase): ISO PMID:16205370
- Col3a1 (collagen, type III, alpha 1): ISO from CTD PMID:23274713
- Crp (C-reactive protein, pentraxin-related): severity, ISO PMID:22441510
- Cyp2e1 (cytochrome P450, family 2, subfamily e, polypeptide 1): ISO from CTD PMID:20843640; ISO PMID:29404441
- Ddr1 (discoidin domain receptor family, member 1): severity, ISO PMID:33173221
- Ddr2 (discoidin domain receptor family, member 2): ameliorates, ISO PMID:23409069 | disease progression, ISO PMID:21199726
- Fabp2 (fatty acid binding protein 2, intestinal): onset, ISO PMID:16289894
- Gabrg2 (gamma-aminobutyric acid type A receptor, subunit gamma 2): susceptibility, ISO PMID:19428381
- Il18bp (interleukin 18 binding protein): ISO PMID:15566508
- Il6 (interleukin 6): ISO PMID:21236309; ISO from CTD PMID:23274713 | treatment, ISO PMID:28320086
- Jak2 (Janus kinase 2): ISO PMID:24619965
- Lep (leptin): IDA PMID:29912265
- Mboat7 (membrane bound O-acyltransferase domain containing 7): ISO from CTD PMID:26482880
- Mir122 (microRNA 122): ISO PMID:28987423
- Mir141 (microRNA 141): ISO from CTD PMID:28545106
- Mir17 (microRNA 17): ISO from CTD PMID:28545106
- Mir193b (microRNA 193b): ISO from CTD PMID:28545106
- Mir338 (microRNA 338): ISO from CTD PMID:28545106
- Mir421 (microRNA 421): ISO from CTD PMID:28545106
- Mir423 (microRNA 423): ISO from CTD PMID:28545106
- Mir483 (microRNA 483): ISO from CTD PMID:28545106
- Mir484 (microRNA 484): ISO from CTD PMID:28545106
- Mir532 (microRNA 532): ISO from CTD PMID:28545106
- Mir93 (microRNA 93): ISO from CTD PMID:28545106
- Mmp13 (matrix metallopeptidase 13): ISO PMID:16286264
- Mmp2 (matrix metallopeptidase 2): ISO from CTD PMID:23274713
- Mpo (myeloperoxidase): ISO from CTD PMID:19731237
- Mthfr (methylenetetrahydrofolate reductase): susceptibility, ISO PMID:25987440
- Nr1d1 (nuclear receptor subfamily 1, group D, member 1): ISO PMID:24497272
- Plau (plasminogen activator, urokinase): ISO PMID:19615318
- Pnpla3 (patatin-like phospholipase domain containing 3): ISO from CTD PMID:19946271
- Rela (Rela proto-oncogene, NFKB subunit): ISO from CTD PMID:23274713
- Serpine1 (serine (or cysteine) peptidase inhibitor, clade E, member 1): susceptibility, ISO PMID:25987440
- Serpinf1 (serine (or cysteine) peptidase inhibitor, clade F, member 1): ISO PMID:27748324
- Smad3 (SMAD family member 3): ISO from CTD PMID:23274713 | treatment, ISO PMID:18180699
- Sod2 (superoxide dismutase 2, mitochondrial): ISO from CTD PMID:19731237 | susceptibility, ISO PMID:26873981
- Tg (thyroglobulin): ISO PMID:6883738
- Tgfb1 (transforming growth factor, beta 1): ISO from CTD PMID:23274713 | treatment, ISO PMID:28320086
- Timp1 (tissue inhibitor of metalloproteinase 1): ISO from CTD PMID:23274713
- Tlr2 (toll-like receptor 2): ISO PMID:18433921
- Tlr4 (toll-like receptor 4): treatment, ISO PMID:18433921
- Tlr9 (toll-like receptor 9): ISO PMID:18433921
- Tm6sf2 (transmembrane 6 superfamily member 2): ISO from CTD PMID:26482880
- Tnf (tumor necrosis factor): ISO from CTD PMID:23274713
- Vwf (Von Willebrand factor): ISO PMID:33954832
